Phenotype: abnormal endochondral bone ossification
Species: Mus musculus
Database: Mouse Genome Informatics, Mammalian Phenotype annotations of single-gene genotypes
Description: anomaly in the process of the formation of bone by the replacement of cartilage tissue with mineralized bone
Identifier: MP:0008272
Parent terms: is a abnormal bone ossification
Child terms with annotated genes: premature endochondral bone ossification (7); delayed endochondral bone ossification (56); failure of endochondral bone ossification (7); abnormal sternum ossification (38)

Genes whose perturbation gives this phenotype (31):
- Mks1 (MKS transition zone complex subunit 1): Mks1<hlb614>/Mks1<hlb614> PMID:21045211
- Npr2 (natriuretic peptide receptor 2): Npr2<slw>/Npr2<slw> PMID:17728275; Npr2<pwe>/Npr2<pwe> PMID:23065701
- Gli3 (GLI-Kruppel family member GLI3): Gli3<tm1.2Zllr>/Gli3<tm1.2Zllr> PMID:23792766
- Arid5b (AT-rich interaction domain 5B): Arid5b<tm1Whit>/Arid5b<tm1Whit> PMID:24276541
- Memo1 (mediator of cell motility 1): Memo1<m1Will>/Memo1<m1Will> PMID:26746790
- Gdf5 (growth differentiation factor 5): Gdf5<bp-H>/Gdf5<bp-H> PMID:5949834
- Nppc (natriuretic peptide type C): Nppc<lbab>/Nppc<lbab> PMID:22271248
- Col2a1 (collagen, type II, alpha 1): Col2a1<tm1Prc>/Col2a1<tm1Prc> PMID:11680679; Col2a1<tm1Dshh>/Col2a1<tm1Dshh> PMID:24475193
- Trps1 (transcriptional repressor GATA binding 1): Trps1<tm1.1Shiv>/Trps1<tm1.1Shiv> PMID:31130868
- Dchs1 (dachsous cadherin related 1): Dchs1<tm1.2Irv>/Dchs1<tm1.2Irv> PMID:21303848
- Ptgs2 (prostaglandin-endoperoxide synthase 2): Ptgs2<tm1Unc>/Ptgs2<tm1Unc> PMID:12054171
- Zfhx4 (zinc finger homeodomain 4): Zfhx4<tm1.1Rnis>/Zfhx4<tm1.1Rnis> PMID:34732852
- Col11a1 (collagen, type XI, alpha 1): Col11a1<cho>/Col11a1<cho> PMID:4100752
- Fgfr3 (fibroblast growth factor receptor 3): Fgfr3<tm1Llm>/Fgfr3<+> PMID:23200862; Fgfr3<tm3.1Llm>/Fgfr3<+> PMID:37345656
- cby (chubby): cby/cby PMID:3571949
- Fgfr2 (fibroblast growth factor receptor 2): Fgfr2<m1Sgg>/Fgfr2<m1Sgg> PMID:20503384; Fgfr2<m1Sgg>/Fgfr2<+> PMID:20503384; Fgfr2<tm3.1Cxd>/Fgfr2<+> PMID:18242159
- Cilk1 (ciliogenesis associated kinase 1): Cilk1<tm1.1Zfu>/Cilk1<tm1.1Zfu> PMID:29098359
- Asah1 (N-acylsphingosine amidohydrolase 1): Asah1<tm1Medin>/Asah1<tm1Medin> PMID:23681708
- smc (spondylo-metaphyseal chondrodysplasia): smc/smc
- Gpc3 (glypican 3): Gpc3<tm1Snd>/Y PMID:15936336
- Acp5 (acid phosphatase 5, tartrate resistant): Acp5<tm1Ahdm>/Acp5<tm1Ahdm> PMID:8898228
- Cdkn1c (cyclin dependent kinase inhibitor 1C): Cdkn1c<tm1Kat>/Cdkn1c<tm1Kat> PMID:10731669
- Col10a1 (collagen, type X, alpha 1): Col10a1<tm2.1Rpbh>/Col10a1<+> PMID:30010889; Col10a1<tm2.1Rpbh>/Col10a1<tm2.1Rpbh> PMID:30010889
- Xylt1 (xylosyltransferase 1): Xylt1<npo>/Xylt1<npo> PMID:24161523
- Amer1 (APC membrane recruitment 1): Amer1<tm1.2Nbar>/Y PMID:21571217
- Hspg2 (perlecan (heparan sulfate proteoglycan 2)): Hspg2<tm1Ref>/Hspg2<tm1Ref> PMID:12814946
- Papss2 (3'-phosphoadenosine 5'-phosphosulfate synthase 2): Papss2<bm>/Papss2<bm> PMID:6151297
- Cant1 (calcium activated nucleotidase 1): Cant1<tm1.2Aros>/Cant1<tm1.2Aros> PMID:30439444
- Ror2 (receptor tyrosine kinase-like orphan receptor 2): Ror2<tm1Gdy>/Ror2<tm1Gdy> PMID:10700181
- Fat4 (FAT atypical cadherin 4): Fat4<tm1.1Hmc>/Fat4<tm1.1Hmc> PMID:21303848
- Scube2 (signal peptide, CUB domain, EGF-like 2): Scube2<tm1.1Rbya>/Scube2<tm1.1Rbya> PMID:25639508

Further genes annotated to more specific terms (82):
Wdr19 Ghr Pkdcc Src Csf1r Hs2st1 Lasp1 Six1 Nsdhl Sox11 Myf5 Myf6 Nsd2 Slc26a2 Mef2c Pds5b Dppa4 Runx2 Tnni2 Sox5 Myog En1 Gsk3b Nfix Pcgf2
Thra Fosl2 fh Tcf15 Npr3 Tcof1 Sp3 Ccn2 Tbx15 Pax8 Fgfrl1 Bmp6 Alkbh1 Pthlh Mirc1 Hoxa4 Prickle1 Asap1 Igf1 Cbs Sp7 Csgalnact1 Pkd1 Ccn3 Pds5a
Chuk Tshr Prkar1a Hdac4 Hoxd13 Tmem119 Clec11a Kdm6b Thrb Fgf18 Suco Vangl2 Zeb1 Sfrp2 Mecom Mllt3 Intu Hells Foxc1 Flnb Pfas Mmp14 Twist1 Nipbl Gja1
Smpd3 Ihh Phf14 Rnf2 Inpp5e Twsg1 kkt
